Organism: Pseudomonas aeruginosa PAO1
Source: Gene Ontology annotations
Aspect: molecular function
Evidence codes: IEA electronic annotation

Genes annotated directly (1):
- aruE: enables, IEA

GO term: succinylglutamate desuccinylase activity
Catalysis of the reaction: N-succinyl-L-glutamate + H2O = L-glutamate + succinate.
Identifier: GO:0009017
Synonyms: N2-succinylglutamate desuccinylase activity
Parent terms: is a hydrolase activity, acting on carbon-nitrogen (but not peptide) bonds, in linear amides
